Organism: Rattus norvegicus
Source: Gene Ontology annotations
Aspect: biological process
Evidence codes: IBA biological aspect of ancestor; IDA direct assay; IEA electronic annotation; ISO sequence orthology; ISS sequence or structural similarity; NAS non-traceable author statement; TAS traceable author statement

Genes annotated directly (5):
- Mat2al1 (methionine adenosyltransferase 2A like 1): involved in, IEA; IBA
- Mettl16 (methyltransferase 16, RNA N6-adenosine): acts upstream of, ISO
- Mat2a (methionine adenosyltransferase 2A): acts upstream of or within, ISO | involved in, IDA PMID:10898761; TAS PMID:11099469; IDA PMID:12029623; IEA; 2 more
- Mat1a (methionine adenosyltransferase 1A): involved in, IDA PMID:10898761; NAS PMID:12163144; IDA PMID:19497982; IDA PMID:9202427; 3 more
- Mat2b (methionine adenosyltransferase 2 non-catalytic beta subunit): involved in, ISS; IBA; IEA; ISO

Complexes and other annotated entities (2):
- Methionine adenosyltransferase complex variant 3: involved in, NAS PMID:12163144
- Methionine adenosyltransferase complex variant 1: involved in, NAS PMID:12163144

GO term: S-adenosylmethionine biosynthetic process
The chemical reactions and pathways resulting in the formation of S-adenosylmethionine, S-(5'-adenosyl)-L-methionine, an important intermediate in one-carbon metabolism.
Identifier: GO:0006556
Synonyms: S-adenosyl methionine biosynthesis; S-adenosyl methionine biosynthetic process; S-adenosylmethionine anabolism; S-adenosylmethionine biosynthesis; S-adenosylmethionine formation; S-adenosylmethionine synthesis
Parent terms: is a sulfur compound biosynthetic process; is a S-adenosylmethionine metabolic process
